Organism: Saccharomyces cerevisiae S288C
Source: Saccharomyces Genome Database phenotype annotations

Genes whose perturbation gives this phenotype (7):
- SET6 (Set6p): null, heterozygous diploid, competitive growth PMID:14718668
- ERG2 (C-8 sterol isomerase ERG2): null, heterozygous diploid, systematic mutation set PMID:14718172
- TVP18 (Tvp18p): null, heterozygous diploid, competitive growth PMID:14718668
- RPS24A (40S ribosomal protein eS24 RPS24A): null, heterozygous diploid, systematic mutation set PMID:14718172
- NEO1 (aminophospholipid-translocating P4-type ATPase NEO1): null, heterozygous diploid, competitive growth PMID:14718668
- ERG24 (delta(14)-sterol reductase): null, heterozygous diploid, competitive growth PMID:14718668
- UMP1 (Ump1p): null, heterozygous diploid, competitive growth PMID:14718668

Phenotype: resistance to chemicals: decreased (dyclonine)
Parent terms: is a resistance to chemicals: decreased
